Organism: Homo sapiens
Source: ChEA3 tissue library, upper GI
Content: genes co-expressed with the factor in samples of this tissue

Co-expressed genes (300):
DUSP8P5 C1GALT1P1 PNPLA7 SBF1 CABIN1 ZZEF1 CEP170B RGP1 GPS2P2 LTO1P1 PIP5K1C SREBF2 KIFC2 DHX37 CDC42BPG PKD1P1 SRRM2 MPRIP ESRRA MIB2 RPSAP37 ERF DGKZ CLUH RP11-5A19.5
EIF4EBP2 KMT2D HERC2 GAK RP11-62E14.2 MINK1 LY6G6C CNOT12 RP11-67P15.1 PLXNB1 SBNO2 PCNX3 SNRNP70 MYO9B NBEAL2 RP5-1120P11.4 MAN2C1 TTC7A DVL1 INTS1 F8A2 LLGL1 TUBGCP6 PLXNB2 DAB2IP
NDST1 PKD1 AP001052.1 RP11-591L14.1 PLEKHG6 CAPN15 RPS4XP11 RP11-526A4.1 EWSR1 ANO8 CDC42BPB ANAPC2 RP11-417N10.5 TLE3 RABL6 SNX18P9 MGAT4B AC255361.1 BLTP2 MROH1 SRCAP RP11-295B17.6 NCOR2 PCDHGA7 DOT1L
CHMP4BP1 RP11-483K5.2 ZNF407 NECAB3 CLTRN ZBTB7B RING1 TRAPPC10 FBRS AC018442.1 PI4KB TMEM259 NUAK1 HTT NOTCH1 SLC36A1 SLC4A2 AP1G1 ELOA3P PLXNA1 RP11-346C16.2 TMEM94 FAM27E3 CUX1 SHANK3
RP11-927P21.7 ZNF768 AREL1 AMBRA1 ITPR3 RP11-1212A22.1 HMGB3P27 DNAJB3P MAPK9 CAPN2 FOSL2 AC108925.1 PI4KA SPACA4 PCYT1A ZC3H4 PPP1R12C HR ABCA7 ZNF222 RGL4 RP11-958N24.1 PHRF1 KRT18P15 ELMO3
AC114812.5 CDCA4P4 PRB2 ACAP3 YBX1P1 GGT1 TMEM129 HPS6 MYO18A SAC3D1 RP11-488L18.4 VPS39 TNIP2 TMEM63C KLK3 SMG5 MTOR LRP1 ZFYVE26 LOC440461 EPS8L3 MEGF8 GFI1 ACADVL MIER3
RNF213 ADAM15 MS4A4E HERC3 VPS13D PSD4 LLGL2 ATP2A3 DNAJC5 ACIN1 CSNK1G2P1 ADCY6 ATG16L2 ABL1 BEND3 MST1R ZFP62 TFCP2L1 RNPEPL1 FBXW5 CDHR1 KIF13B RBM17P4 MAPKAPK2 TESK1
LCN6 ARHGEF10L TTC12 PRRC2A MGAT1 CPTP RP11-797H7.1 SLC34A3 MYH14 GSE1 TTC38 PPP6R1 GCN1 AC093162.5 SH3GL1P2 TMEM181 GRAMD4 MTM1 MAPK8IP3 ZCCHC14 BAIAP2L2 ABCC3 ATN1 RAPGEFL1 RPL7P41
FKBP8 UGT1A4 ZNF672 FURIN ZNF653 ZFYVE9 PARP10 PLEKHA7 DENND11 USP35 BAZ2A C15orf62 LRP10 LDHAL6FP ANKRD52 RP11-974F13.5 ABCC1 ANKRD30BL C17orf100 TNRC18 SCRIB DTX2P1 INF2 GAS7 ARHGEF16
EPS8L2 ARHGAP27 TYRO3P ABCA2 IL4R CUL9 RP11-382D8.3 GPT2 ABR RP11-762B21.5 CLPTM1 RRH KBTBD4 KIF1C EIF4HP2 DOCK6 PRELID1P3 RP4-814D15.1 RETSAT CTIF RAP1GAP2 SF3A3P1 MICALL1 RP11-57K17.1 NHERF4
ARRDC4 EHBP1L1 STK11 LZTR1 LIMK2 PLCB3 LENG8 ACSS2 RPTOR MTND2P28 LDHD SNX25 RP1-224A6.8 SCNN1A PHC1P1 SLC9A1 SLC2A3P2 SKI RAB11FIP1P1 USF2 AKT1S1 C6orf132 STAT5B GBF1 NLRC5
AK3P5 DLST PANX1 PTPRS NFIX PFKFB2 CLASRP SLC15A3 QSOX1 RAI1 RALGAPA2 SIGMAR1 RP11-757F18.3 RUSF1 RAPGEF5 ATL2 CHD1L TRPS1 PSKH1 ACO2 ITGB3 RHBDF1 PLEC RHOB INPPL1

Transcription factor: KMT2B (lysine methyltransferase 2B)
